# O antigen biosynthetic process

Organism: Escherichia coli K-12
Source: Gene Ontology annotations
Aspect: biological process
Evidence codes: EXP inferred from experiment; IEA electronic annotation

The chemical reactions and pathways resulting in the formation of the O side chain of a lipopolysaccharide, which determines the antigenic specificity of the organism. It is made up of about 50 repeating units of a branched tetrasaccharide.

Genes annotated directly (2):
- rffH (glucose-1-phosphate thymidylyltransferase 2): acts upstream of or within, EXP PMID:7559340
- rfbD (dTDP-4-dehydrorhamnose reductase): acts upstream of or within, EXP PMID:7512872; EXP PMID:7517391 | involved in, IEA

Genes annotated directly: involved in, IEA (5):
rfbA, rfbB, rfbC, rfbX, wecA

Identifier: GO:0009243
Synonyms: O antigen anabolism; O antigen biosynthesis; O antigen formation; O antigen synthesis
Parent terms: is a polysaccharide biosynthetic process; part of lipopolysaccharide biosynthetic process
